# GAGGGUG

Organism: Mus musculus
Source: miEAA, miRBase Seed family mature

microRNAs (1):
mmu-miR-5627-5p
